Organism: Homo sapiens
Source: Gene Ontology annotations
Aspect: biological process
Evidence codes: IEA electronic annotation

Genes annotated directly (1):
- LAPTM5 (lysosomal protein transmembrane 5): involved in, IEA

GO term: negative regulation of pre-B cell receptor expression
Any process that stops, prevents or reduces the frequency, rate or extent of the process leading up to expression of the pre-B cell receptor on the surface of pre-B cells.
Identifier: GO:0140646
Parent terms: is a negative regulation of cellular process; is a negative regulation of developmental process
Regulates: negatively regulates pre-B cell receptor expression
